microRNA set: centriolar satellite (GO:0034451)
Species: Homo sapiens
Database: miEAA, GO Annotations indirect mature

microRNAs (1118):
hsa-miR-431-5p, hsa-miR-4530, hsa-miR-135b-5p, hsa-miR-4653-3p, hsa-miR-10a-3p, hsa-miR-5703, hsa-miR-3188, hsa-miR-4463, hsa-miR-451b, hsa-miR-761, hsa-miR-3646, hsa-miR-221-3p, hsa-miR-4697-3p, hsa-miR-664a-3p, hsa-miR-4700-5p, hsa-miR-181a-5p, hsa-miR-5186, hsa-miR-490-3p, hsa-miR-375-3p, hsa-miR-4752, hsa-miR-6773-3p, hsa-miR-3934-5p, hsa-let-7e-5p, hsa-miR-1233-3p, hsa-miR-4691-5p,
hsa-miR-5011-3p, hsa-miR-1306-5p, hsa-miR-101-5p, hsa-miR-885-5p, hsa-miR-6844, hsa-miR-6869-5p, hsa-miR-211-3p, hsa-miR-5680, hsa-miR-942-5p, hsa-miR-6736-5p, hsa-miR-6500-3p, hsa-miR-4646-5p, hsa-miR-4446-5p, hsa-miR-3677-3p, hsa-miR-6719-3p, hsa-miR-4738-3p, hsa-miR-4760-3p, hsa-miR-548as-3p, hsa-miR-6514-3p, hsa-miR-139-3p, hsa-miR-25-3p, hsa-miR-548ao-5p, hsa-miR-1248, hsa-miR-6895-3p, hsa-miR-525-5p,
hsa-miR-548av-3p, hsa-miR-3612, hsa-miR-4652-3p, hsa-miR-1281, hsa-miR-6777-3p, hsa-miR-574-3p, hsa-miR-6807-5p, hsa-miR-25-5p, hsa-miR-4446-3p, hsa-miR-520a-3p, hsa-miR-4474-5p, hsa-miR-1207-5p, hsa-miR-1227-3p, hsa-miR-27b-3p, hsa-miR-4666b, hsa-miR-7111-5p, hsa-miR-520d-5p, hsa-miR-19b-3p, hsa-miR-3134, hsa-miR-4787-3p, hsa-miR-1286, hsa-miR-548ah-5p, hsa-miR-146b-5p, hsa-miR-5681a, hsa-miR-4425,
hsa-miR-3688-5p, hsa-miR-181c-5p, hsa-miR-3150a-3p, hsa-miR-3942-3p, hsa-miR-6788-5p, hsa-miR-4768-5p, hsa-miR-1972, hsa-miR-6758-5p, hsa-miR-302b-3p, hsa-miR-6885-5p, hsa-miR-7106-5p, hsa-miR-337-3p, hsa-miR-551b-5p, hsa-miR-6797-3p, hsa-miR-548ag, hsa-miR-6512-5p, hsa-miR-8082, hsa-miR-203a-3p, hsa-miR-3202, hsa-miR-1301-3p, hsa-miR-3166, hsa-miR-4711-3p, hsa-miR-6832-3p, hsa-miR-7160-5p, hsa-miR-1299,
hsa-miR-6870-5p, hsa-miR-4306, hsa-miR-4793-3p, hsa-miR-509-3-5p, hsa-miR-22-3p, hsa-miR-6843-3p, hsa-let-7a-5p, hsa-miR-4778-3p, hsa-miR-8063, hsa-miR-6856-5p, hsa-miR-1307-3p, hsa-miR-4496, hsa-miR-519d-3p, hsa-miR-6515-5p, hsa-miR-22-5p, hsa-miR-548ax, hsa-miR-3190-5p, hsa-miR-29a-3p, hsa-miR-485-3p, hsa-miR-3605-3p, hsa-miR-513b-5p, hsa-miR-5010-5p, hsa-miR-6848-3p, hsa-miR-2355-5p, hsa-miR-223-5p,
hsa-miR-6733-5p, hsa-miR-668-3p, hsa-miR-3934-3p, hsa-miR-5010-3p, hsa-miR-5189-3p, hsa-miR-3124-3p, hsa-miR-4775, hsa-miR-3189-3p, hsa-miR-4433b-5p, hsa-miR-4739, hsa-miR-6771-3p, hsa-miR-8056, hsa-miR-3187-5p, hsa-miR-7854-3p, hsa-miR-302c-3p, hsa-miR-7110-5p, hsa-miR-548b-3p, hsa-miR-34c-3p, hsa-miR-484, hsa-miR-873-3p, hsa-miR-1224-3p, hsa-miR-5583-3p, hsa-miR-548au-3p, hsa-miR-5094, hsa-miR-3191-5p,
hsa-miR-887-5p, hsa-miR-603, hsa-miR-6501-3p, hsa-miR-1238-3p, hsa-miR-338-3p, hsa-miR-3529-3p, hsa-miR-3935, hsa-miR-199b-3p, hsa-miR-3675-3p, hsa-miR-548d-3p, hsa-miR-4468, hsa-miR-7852-3p, hsa-miR-503-5p, hsa-miR-3074-3p, hsa-miR-107, hsa-miR-300, hsa-miR-7157-5p, hsa-miR-4762-5p, hsa-miR-485-5p, hsa-miR-3681-3p, hsa-miR-4257, hsa-miR-4722-3p, hsa-miR-7151-3p, hsa-miR-2682-3p, hsa-miR-432-5p,
hsa-miR-4268, hsa-miR-4287, hsa-miR-222-5p, hsa-miR-6720-5p, hsa-miR-5003-3p, hsa-miR-4753-3p, hsa-miR-5691, hsa-miR-4495, hsa-miR-548aq-3p, hsa-miR-4688, hsa-miR-3973, hsa-miR-4255, hsa-miR-6772-5p, hsa-miR-126-3p, hsa-miR-6895-5p, hsa-miR-4433b-3p, hsa-miR-1208, hsa-miR-4539, hsa-miR-4691-3p, hsa-miR-3182, hsa-miR-519e-5p, hsa-miR-1237-5p, hsa-miR-6779-3p, hsa-miR-130b-5p, hsa-miR-6760-3p,
hsa-miR-1825, hsa-miR-581, hsa-miR-6807-3p, hsa-miR-199a-3p, hsa-miR-5692a, hsa-miR-520g-3p, hsa-miR-3152-5p, hsa-miR-562, hsa-miR-6499-3p, hsa-miR-574-5p, hsa-miR-3141, hsa-miR-875-3p, hsa-miR-7853-5p, hsa-miR-30c-2-3p, hsa-miR-5787, hsa-miR-762, hsa-miR-3672, hsa-miR-223-3p, hsa-miR-504-3p, hsa-miR-6866-3p, hsa-miR-200a-3p, hsa-miR-5580-3p, hsa-miR-216a-3p, hsa-miR-329-3p, hsa-miR-1237-3p,
hsa-miR-8087, hsa-miR-3689a-3p, hsa-miR-510-5p, hsa-miR-520b-3p, hsa-miR-7154-5p, hsa-miR-499a-3p, hsa-miR-3660, hsa-miR-3658, hsa-miR-526b-3p, hsa-miR-548n, hsa-miR-3688-3p, hsa-miR-214-3p, hsa-miR-489-3p, hsa-miR-6838-5p, hsa-miR-3916, hsa-miR-3689c, hsa-miR-1296-3p, hsa-miR-4797-3p, hsa-miR-6891-5p, hsa-miR-193b-3p, hsa-miR-4777-3p, hsa-miR-6859-5p, hsa-miR-515-5p, hsa-miR-541-3p, hsa-miR-103b,
hsa-miR-5685, hsa-miR-6729-3p, hsa-miR-3161, hsa-miR-106b-5p, hsa-miR-663a, hsa-miR-362-3p, hsa-let-7b-3p, hsa-miR-331-3p, hsa-miR-100-3p, hsa-miR-206, hsa-miR-99a-3p, hsa-miR-507, hsa-miR-2113, hsa-miR-125b-5p, hsa-miR-6852-3p, hsa-miR-127-5p, hsa-miR-4290, hsa-miR-4779, hsa-miR-548c-3p, hsa-miR-301b-3p, hsa-miR-92a-3p, hsa-miR-1271-5p, hsa-miR-372-3p, hsa-miR-190a-3p, hsa-miR-7111-3p,
hsa-miR-6134, hsa-miR-6838-3p, hsa-miR-3125, hsa-miR-3200-5p, hsa-miR-1296-5p, hsa-miR-369-5p, hsa-miR-5196-5p, hsa-miR-17-5p, hsa-miR-6746-5p, hsa-miR-3196, hsa-miR-3133, hsa-miR-301b-5p, hsa-miR-4778-5p, hsa-miR-548av-5p, hsa-miR-4662a-3p, hsa-miR-940, hsa-miR-483-3p, hsa-miR-200c-3p, hsa-miR-29b-1-5p, hsa-miR-8055, hsa-miR-6778-3p, hsa-miR-1304-3p, hsa-miR-4648, hsa-miR-98-3p, hsa-miR-197-3p,
hsa-miR-520e-3p, hsa-miR-4526, hsa-miR-1273h-3p, hsa-miR-1285-3p, hsa-miR-505-3p, hsa-miR-2117, hsa-miR-6742-3p, hsa-miR-570-3p, hsa-miR-450a-1-3p, hsa-miR-4786-5p, hsa-miR-548s, hsa-miR-4764-5p, hsa-miR-362-5p, hsa-miR-1246, hsa-miR-28-5p, hsa-miR-588, hsa-miR-1199-5p, hsa-miR-622, hsa-miR-4485-5p, hsa-miR-576-3p, hsa-miR-6511a-5p, hsa-miR-6743-5p, hsa-miR-548p, hsa-miR-577, hsa-miR-4729,
hsa-miR-30c-5p, hsa-miR-449b-5p, hsa-miR-4644, hsa-miR-552-5p, hsa-miR-196a-3p, hsa-miR-4749-5p, hsa-miR-874-5p, hsa-miR-328-5p, hsa-miR-7113-3p, hsa-miR-5584-5p, hsa-miR-937-5p, hsa-miR-3668, hsa-miR-488-3p, hsa-miR-612, hsa-miR-34a-5p, hsa-miR-24-3p, hsa-miR-33a-5p, hsa-miR-519b-3p, hsa-miR-32-5p, hsa-miR-4684-5p, hsa-miR-4477a, hsa-miR-1302, hsa-miR-6888-3p, hsa-miR-4316, hsa-miR-4512,
hsa-miR-6754-5p, hsa-miR-3652, hsa-miR-5690, hsa-miR-6865-3p, hsa-miR-3617-5p, hsa-miR-6831-3p, hsa-miR-513a-3p, hsa-miR-3662, hsa-miR-627-3p, hsa-miR-3147, hsa-miR-4488, hsa-miR-5692b, hsa-miR-876-5p, hsa-miR-6796-5p, hsa-miR-509-5p, hsa-miR-4296, hsa-miR-346, hsa-miR-4498, hsa-miR-6720-3p, hsa-miR-186-5p, hsa-miR-641, hsa-miR-4799-5p, hsa-miR-633, hsa-miR-6076, hsa-miR-5093,
hsa-miR-6752-5p, hsa-miR-7106-3p, hsa-miR-4756-3p, hsa-miR-3681-5p, hsa-miR-4279, hsa-miR-129-5p, hsa-miR-3185, hsa-miR-6757-5p, hsa-miR-505-5p, hsa-miR-128-3p, hsa-miR-640, hsa-miR-3148, hsa-miR-4486, hsa-miR-497-5p, hsa-miR-3613-3p, hsa-miR-1250-3p, hsa-miR-3116, hsa-miR-8084, hsa-miR-646, hsa-miR-609, hsa-miR-6882-3p, hsa-miR-3184-5p, hsa-miR-6799-5p, hsa-miR-335-5p, hsa-miR-3680-3p,
hsa-miR-8081, hsa-miR-593-3p, hsa-miR-542-5p, hsa-miR-513c-3p, hsa-miR-1252-3p, hsa-miR-6759-5p, hsa-miR-6862-5p, hsa-miR-4719, hsa-miR-181a-3p, hsa-miR-193b-5p, hsa-miR-302c-5p, hsa-miR-4510, hsa-miR-5001-3p, hsa-miR-4722-5p, hsa-miR-500a-3p, hsa-miR-4646-3p, hsa-miR-3127-3p, hsa-miR-506-5p, hsa-miR-654-5p, hsa-miR-215-3p, hsa-miR-6859-3p, hsa-miR-144-3p, hsa-miR-4428, hsa-miR-4667-5p, hsa-miR-592,
hsa-miR-6769a-3p, hsa-miR-6812-3p, hsa-miR-6780a-5p, hsa-miR-3191-3p, hsa-miR-6793-3p, hsa-miR-619-5p, hsa-miR-7-5p, hsa-miR-23a-3p, hsa-miR-625-5p, hsa-miR-4793-5p, hsa-miR-4731-5p, hsa-let-7f-1-3p, hsa-miR-513b-3p, hsa-miR-660-3p, hsa-miR-4780, hsa-miR-4326, hsa-miR-6884-5p, hsa-miR-3130-3p, hsa-miR-222-3p, hsa-miR-371b-5p, hsa-miR-6740-3p, hsa-miR-4709-3p, hsa-miR-7161-3p, hsa-miR-99b-3p, hsa-miR-5585-3p,
hsa-miR-6883-5p, hsa-miR-302a-5p, hsa-miR-146a-3p, hsa-miR-411-5p, hsa-miR-3074-5p, hsa-miR-626, hsa-miR-449a, hsa-miR-4478, hsa-miR-3684, hsa-miR-6088, hsa-miR-3677-5p, hsa-miR-383-5p, hsa-miR-3157-5p, hsa-miR-202-3p, hsa-miR-1273h-5p, hsa-miR-106a-5p, hsa-miR-328-3p, hsa-miR-6727-3p, hsa-miR-6867-3p, hsa-miR-3156-5p, hsa-miR-7161-5p, hsa-miR-5698, hsa-miR-6827-3p, hsa-miR-4524a-3p, hsa-miR-195-5p,
hsa-miR-4735-5p, hsa-miR-6759-3p, hsa-miR-149-5p, hsa-miR-1182, hsa-miR-623, hsa-miR-4672, hsa-miR-3149, hsa-miR-153-5p, hsa-miR-363-3p, hsa-miR-3187-3p, hsa-miR-135b-3p, hsa-miR-3927-5p, hsa-miR-5695, hsa-miR-6873-5p, hsa-miR-1253, hsa-miR-18a-3p, hsa-miR-548am-3p, hsa-miR-4640-3p, hsa-miR-5088-3p, hsa-miR-6508-5p, hsa-miR-1290, hsa-miR-4725-5p, hsa-miR-4537, hsa-miR-4298, hsa-miR-6779-5p,
hsa-miR-3065-5p, hsa-miR-1343-5p, hsa-miR-6837-5p, hsa-miR-6833-3p, hsa-miR-3198, hsa-miR-500b-5p, hsa-miR-6507-5p, hsa-miR-6768-3p, hsa-miR-6868-3p, hsa-miR-4436b-5p, hsa-miR-6130, hsa-miR-6769a-5p, hsa-miR-4708-5p, hsa-miR-4696, hsa-miR-4302, hsa-miR-4481, hsa-miR-1264, hsa-miR-6127, hsa-miR-4309, hsa-miR-6864-3p, hsa-miR-5195-3p, hsa-miR-10b-5p, hsa-miR-6739-5p, hsa-miR-561-3p, hsa-miR-3155b,
hsa-miR-31-5p, hsa-miR-6086, hsa-miR-615-3p, hsa-miR-6516-3p, hsa-miR-3617-3p, hsa-miR-4694-3p, hsa-miR-498-5p, hsa-miR-383-3p, hsa-miR-1908-5p, hsa-miR-3153, hsa-miR-1298-5p, hsa-let-7c-5p, hsa-miR-3975, hsa-miR-6764-5p, hsa-let-7b-5p, hsa-miR-92a-2-5p, hsa-miR-4755-5p, hsa-miR-6798-5p, hsa-miR-2467-3p, hsa-miR-4322, hsa-miR-6818-3p, hsa-miR-7152-5p, hsa-miR-6849-5p, hsa-miR-5197-3p, hsa-miR-4763-3p,
hsa-miR-4649-3p, hsa-miR-205-5p, hsa-miR-1285-5p, hsa-miR-548z, hsa-miR-4738-5p, hsa-miR-4639-5p, hsa-miR-5007-3p, hsa-miR-7160-3p, hsa-miR-873-5p, hsa-miR-4264, hsa-miR-4743-3p, hsa-miR-764, hsa-miR-421, hsa-miR-3120-5p, hsa-miR-20a-3p, hsa-miR-425-5p, hsa-miR-4286, hsa-miR-5006-3p, hsa-miR-5692c, hsa-miR-376c-5p, hsa-miR-4728-5p, hsa-miR-340-3p, hsa-miR-4753-5p, hsa-miR-1911-3p, hsa-miR-4525,
hsa-miR-8089, hsa-miR-6881-3p, hsa-miR-5702, hsa-miR-1910-3p, hsa-miR-6084, hsa-miR-621, hsa-miR-6751-3p, hsa-miR-4308, hsa-miR-15a-5p, hsa-miR-6730-5p, hsa-miR-1912-3p, hsa-miR-6732-5p, hsa-miR-200b-3p, hsa-miR-7109-5p, hsa-miR-3151-5p, hsa-miR-30b-3p, hsa-miR-4665-5p, hsa-miR-6791-3p, hsa-miR-6079, hsa-miR-486-5p, hsa-miR-606, hsa-miR-590-3p, hsa-miR-7158-3p, hsa-miR-520c-3p, hsa-miR-376b-5p,
hsa-miR-6883-3p, hsa-miR-150-5p, hsa-miR-891a-3p, hsa-miR-766-3p, hsa-miR-922, hsa-miR-211-5p, hsa-miR-136-5p, hsa-miR-7-2-3p, hsa-miR-548ae-3p, hsa-miR-4685-3p, hsa-miR-6776-3p, hsa-miR-1976, hsa-miR-202-5p, hsa-miR-520h, hsa-miR-6816-5p, hsa-miR-6128, hsa-miR-522-3p, hsa-miR-4294, hsa-miR-4505, hsa-miR-199b-5p, hsa-miR-6756-3p, hsa-miR-548bb-3p, hsa-miR-4768-3p, hsa-miR-500a-5p, hsa-miR-6847-5p,
hsa-miR-607, hsa-miR-4540, hsa-miR-6785-5p, hsa-miR-4639-3p, hsa-miR-769-5p, hsa-miR-1234-3p, hsa-miR-6856-3p, hsa-miR-6763-5p, hsa-miR-4727-3p, hsa-miR-6801-5p, hsa-miR-545-5p, hsa-miR-5008-3p, hsa-miR-4680-5p, hsa-miR-6792-3p, hsa-miR-3620-3p, hsa-miR-423-3p, hsa-miR-302d-3p, hsa-miR-539-5p, hsa-miR-15b-5p, hsa-miR-32-3p, hsa-miR-4283, hsa-miR-5586-5p, hsa-miR-7150, hsa-miR-4635, hsa-miR-4448,
hsa-miR-455-3p, hsa-miR-374c-5p, hsa-miR-511-3p, hsa-miR-1294, hsa-miR-19a-3p, hsa-miR-186-3p, hsa-miR-1295b-5p, hsa-miR-1225-5p, hsa-miR-5585-5p, hsa-miR-141-5p, hsa-miR-6842-5p, hsa-miR-4447, hsa-miR-548h-3p, hsa-miR-548j-3p, hsa-miR-6817-3p, hsa-miR-3691-5p, hsa-miR-544a, hsa-miR-6083, hsa-miR-586, hsa-miR-6880-5p, hsa-miR-578, hsa-miR-6074, hsa-miR-3173-3p, hsa-miR-3167, hsa-miR-891b,
hsa-miR-4435, hsa-miR-3667-5p, hsa-miR-936, hsa-miR-6804-3p, hsa-miR-6733-3p, hsa-miR-6832-5p, hsa-miR-372-5p, hsa-miR-4687-5p, hsa-miR-26a-5p, hsa-miR-6734-3p, hsa-miR-6796-3p, hsa-miR-320a-3p, hsa-miR-1827, hsa-miR-4716-5p, hsa-miR-6780b-3p, hsa-miR-5196-3p, hsa-miR-450b-5p, hsa-miR-5089-5p, hsa-miR-548e-5p, hsa-miR-7113-5p, hsa-miR-10a-5p, hsa-miR-181d-5p, hsa-miR-183-5p, hsa-miR-301a-3p, hsa-miR-6860,
hsa-miR-519d-5p, hsa-miR-3614-5p, hsa-miR-1249-5p, hsa-miR-5090, hsa-miR-103a-2-5p, hsa-miR-6737-3p, hsa-miR-3119, hsa-miR-6794-3p, hsa-miR-3144-5p, hsa-miR-1247-3p, hsa-miR-93-5p, hsa-miR-1304-5p, hsa-miR-5586-3p, hsa-miR-6842-3p, hsa-miR-520d-3p, hsa-miR-5001-5p, hsa-let-7a-3p, hsa-miR-512-3p, hsa-miR-6781-3p, hsa-miR-30e-5p, hsa-miR-6873-3p, hsa-miR-1236-3p, hsa-miR-4645-3p, hsa-miR-4706, hsa-miR-6787-5p,
hsa-miR-378a-5p, hsa-miR-6797-5p, hsa-miR-2681-5p, hsa-miR-548ac, hsa-miR-501-5p, hsa-miR-1278, hsa-miR-3945, hsa-miR-6742-5p, hsa-miR-3130-5p, hsa-miR-1229-5p, hsa-miR-6876-3p, hsa-miR-548x-3p, hsa-miR-6749-3p, hsa-miR-6771-5p, hsa-miR-548ah-3p, hsa-miR-3155a, hsa-miR-6845-3p, hsa-miR-217-5p, hsa-miR-519a-3p, hsa-miR-4755-3p, hsa-miR-4649-5p, hsa-miR-676-5p, hsa-miR-433-3p, hsa-miR-4434, hsa-miR-122-5p,
hsa-miR-5681b, hsa-miR-4292, hsa-miR-4770, hsa-miR-130b-3p, hsa-miR-5197-5p, hsa-miR-1275, hsa-miR-6830-5p, hsa-miR-367-3p, hsa-miR-497-3p, hsa-miR-4721, hsa-miR-3135a, hsa-miR-3121-5p, hsa-miR-2114-5p, hsa-miR-3659, hsa-miR-6131, hsa-miR-671-5p, hsa-miR-491-5p, hsa-miR-3606-5p, hsa-miR-1324, hsa-miR-548k, hsa-miR-4652-5p, hsa-miR-3913-3p, hsa-miR-1178-5p, hsa-miR-6846-5p, hsa-miR-5589-5p,
hsa-miR-7-1-3p, hsa-miR-491-3p, hsa-miR-335-3p, hsa-miR-3678-3p, hsa-miR-5589-3p, hsa-miR-1257, hsa-miR-5189-5p, hsa-miR-6889-3p, hsa-miR-188-5p, hsa-miR-4418, hsa-miR-3606-3p, hsa-miR-140-3p, hsa-miR-4421, hsa-miR-99b-5p, hsa-miR-486-3p, hsa-miR-511-5p, hsa-miR-204-3p, hsa-miR-365a-3p, hsa-miR-510-3p, hsa-miR-4293, hsa-miR-6721-5p, hsa-miR-3689b-3p, hsa-miR-2277-3p, hsa-miR-548u, hsa-miR-215-5p,
hsa-miR-596, hsa-miR-6775-5p, hsa-miR-503-3p, hsa-miR-4796-3p, hsa-miR-6878-5p, hsa-miR-452-3p, hsa-miR-4295, hsa-miR-7156-5p, hsa-miR-4774-3p, hsa-miR-4690-3p, hsa-miR-892a, hsa-miR-2277-5p, hsa-miR-519c-3p, hsa-miR-3666, hsa-miR-5682, hsa-miR-1258, hsa-miR-302e, hsa-miR-5587-5p, hsa-miR-1470, hsa-miR-324-3p, hsa-miR-1322, hsa-miR-6805-5p, hsa-miR-29b-3p, hsa-miR-7157-3p, hsa-miR-139-5p,
hsa-miR-513a-5p, hsa-miR-339-5p, hsa-miR-6753-5p, hsa-miR-1284, hsa-miR-1226-3p, hsa-miR-1228-3p, hsa-miR-4258, hsa-miR-4455, hsa-miR-4762-3p, hsa-miR-6776-5p, hsa-miR-377-3p, hsa-miR-29c-3p, hsa-miR-16-5p, hsa-miR-429, hsa-miR-181b-5p, hsa-miR-374a-5p, hsa-miR-591, hsa-miR-34a-3p, hsa-miR-6768-5p, hsa-miR-6849-3p, hsa-miR-4492, hsa-miR-4524a-5p, hsa-miR-3180-5p, hsa-miR-2054, hsa-miR-95-5p,
hsa-miR-8067, hsa-miR-3929, hsa-miR-3165, hsa-miR-301a-5p, hsa-miR-548ba, hsa-miR-4291, hsa-miR-30a-5p, hsa-miR-4519, hsa-miR-3926, hsa-miR-6828-5p, hsa-miR-5582-3p, hsa-miR-376b-3p, hsa-miR-130a-3p, hsa-miR-3121-3p, hsa-miR-939-5p, hsa-miR-1225-3p, hsa-miR-6506-5p, hsa-miR-8485, hsa-miR-4717-3p, hsa-miR-877-3p, hsa-miR-3611, hsa-miR-665, hsa-miR-4438, hsa-miR-182-5p, hsa-miR-4273,
hsa-miR-602, hsa-miR-1245b-3p, hsa-miR-583, hsa-miR-4433a-3p, hsa-miR-496, hsa-miR-141-3p, hsa-miR-766-5p, hsa-miR-874-3p, hsa-miR-433-5p, hsa-miR-508-5p, hsa-miR-7845-5p, hsa-miR-377-5p, hsa-miR-7851-3p, hsa-miR-6893-5p, hsa-miR-520f-5p, hsa-miR-21-5p, hsa-miR-494-3p, hsa-miR-587, hsa-miR-570-5p, hsa-miR-561-5p, hsa-miR-4789-5p, hsa-miR-4253, hsa-miR-218-5p, hsa-miR-103a-3p, hsa-miR-1915-3p,
hsa-miR-4432, hsa-miR-143-3p, hsa-miR-1272, hsa-miR-1288-5p, hsa-miR-6780a-3p, hsa-miR-4724-5p, hsa-miR-7110-3p, hsa-miR-6516-5p, hsa-miR-5011-5p, hsa-miR-6507-3p, hsa-miR-92b-3p, hsa-miR-4441, hsa-miR-769-3p, hsa-miR-148b-3p, hsa-miR-1266-3p, hsa-miR-6882-5p, hsa-miR-6512-3p, hsa-miR-3609, hsa-miR-4717-5p, hsa-miR-20b-5p, hsa-miR-924, hsa-miR-6829-3p, hsa-miR-2278, hsa-miR-6739-3p, hsa-miR-4697-5p,
hsa-miR-2053, hsa-miR-382-5p, hsa-miR-4797-5p, hsa-miR-6792-5p, hsa-miR-3686, hsa-miR-4736, hsa-miR-548g-3p, hsa-miR-4701-5p, hsa-miR-96-5p, hsa-miR-371a-5p, hsa-miR-155-5p, hsa-miR-6840-3p, hsa-miR-4534, hsa-miR-6504-5p, hsa-miR-3150b-3p, hsa-miR-149-3p, hsa-miR-454-5p, hsa-miR-4781-3p, hsa-miR-4517, hsa-miR-15a-3p, hsa-miR-4756-5p, hsa-miR-3194-3p, hsa-miR-374b-3p, hsa-miR-6726-3p, hsa-miR-524-5p,
hsa-miR-4518, hsa-miR-483-5p, hsa-miR-6809-5p, hsa-miR-192-5p, hsa-miR-1262, hsa-miR-6504-3p, hsa-miR-661, hsa-miR-3129-5p, hsa-miR-6729-5p, hsa-miR-423-5p, hsa-miR-585-5p, hsa-miR-5683, hsa-miR-27a-3p, hsa-miR-6129, hsa-miR-4784, hsa-miR-557, hsa-miR-645, hsa-miR-1266-5p, hsa-miR-4677-5p, hsa-miR-6760-5p, hsa-miR-3919, hsa-miR-571, hsa-miR-4469, hsa-miR-744-5p, hsa-miR-3180,
hsa-miR-3065-3p, hsa-miR-4747-5p, hsa-miR-6514-5p, hsa-miR-199a-5p, hsa-miR-5588-3p, hsa-miR-4424, hsa-miR-520a-5p, hsa-miR-655-3p, hsa-miR-802, hsa-miR-370-5p, hsa-miR-3921, hsa-miR-16-2-3p, hsa-miR-378a-3p, hsa-miR-1911-5p, hsa-miR-4310, hsa-miR-373-3p, hsa-miR-3941, hsa-miR-28-3p, hsa-miR-4282, hsa-miR-616-5p, hsa-miR-4745-5p, hsa-miR-6867-5p, hsa-miR-6809-3p, hsa-miR-145-5p, hsa-miR-3925-3p,
hsa-miR-892c-5p, hsa-miR-7847-3p, hsa-miR-8054, hsa-miR-5699-3p, hsa-miR-195-3p, hsa-miR-4325, hsa-miR-6747-3p, hsa-miR-506-3p, hsa-miR-3655, hsa-miR-4456, hsa-miR-650, hsa-miR-323b-3p, hsa-miR-1321, hsa-miR-595, hsa-miR-124-3p, hsa-miR-4482-5p, hsa-miR-30b-5p, hsa-miR-1260b, hsa-miR-548v, hsa-miR-8071, hsa-miR-7703, hsa-miR-381-3p, hsa-miR-224-3p, hsa-miR-4320, hsa-miR-7107-5p,
hsa-miR-6124, hsa-miR-3064-5p, hsa-miR-6073, hsa-miR-613, hsa-miR-4460, hsa-miR-921, hsa-miR-548ai, hsa-miR-6875-3p, hsa-miR-18a-5p, hsa-miR-6805-3p, hsa-miR-152-3p, hsa-miR-5684, hsa-miR-6791-5p, hsa-miR-4685-5p, hsa-miR-548m, hsa-miR-548aj-3p, hsa-miR-6894-3p, hsa-miR-1277-5p, hsa-miR-4516, hsa-miR-4731-3p, hsa-miR-6825-5p, hsa-miR-670-3p, hsa-miR-627-5p, hsa-miR-20b-3p, hsa-miR-4503,
hsa-miR-382-3p, hsa-miR-376c-3p, hsa-miR-1-5p, hsa-miR-142-3p, hsa-miR-302a-3p, hsa-miR-6513-5p, hsa-miR-4265, hsa-miR-30d-5p, hsa-miR-205-3p, hsa-miR-5193, hsa-miR-4668-5p, hsa-miR-373-5p, hsa-miR-939-3p, hsa-miR-105-5p, hsa-miR-3663-5p, hsa-miR-34c-5p, hsa-miR-1303, hsa-miR-765, hsa-miR-376a-3p, hsa-miR-4430, hsa-miR-4766-5p, hsa-miR-324-5p, hsa-miR-376a-2-5p, hsa-miR-1-3p, hsa-miR-6769b-5p,
hsa-miR-4653-5p, hsa-miR-6730-3p, hsa-miR-4524b-3p, hsa-miR-125a-3p, hsa-miR-4701-3p, hsa-miR-20a-5p, hsa-miR-7114-5p, hsa-miR-454-3p, hsa-miR-4252, hsa-miR-203b-3p, hsa-miR-424-5p, hsa-miR-4524b-5p, hsa-miR-6848-5p, hsa-miR-3180-3p, hsa-miR-4303, hsa-miR-30c-1-3p, hsa-miR-7977, hsa-miR-6133, hsa-miR-185-5p, hsa-miR-3667-3p, hsa-miR-216b-5p, hsa-miR-6808-5p, hsa-miR-3909, hsa-miR-26b-5p, hsa-miR-4270,
hsa-miR-1292-3p, hsa-miR-526b-5p, hsa-miR-499b-3p, hsa-miR-98-5p, hsa-miR-3175, hsa-miR-625-3p, hsa-miR-196a-5p, hsa-miR-6834-3p, hsa-miR-4472, hsa-miR-3619-5p, hsa-miR-4698, hsa-miR-1256, hsa-miR-4666a-3p, hsa-miR-4506, hsa-miR-759, hsa-miR-204-5p, hsa-miR-4723-5p, hsa-miR-9-5p
